GO term: endosomal transport
Species: Candida dubliniensis CD36
Database: Gene Ontology annotations
Description: The directed movement of substances mediated by an endosome, a membrane-bounded organelle that carries materials enclosed in the lumen or located in the endosomal membrane.
Identifier: GO:0016197
Synonyms: endosome localisation
Parent terms: is a vesicle-mediated transport; is a intracellular transport
Child terms with annotated genes: endocytic recycling (5); endosome transport via multivesicular body sorting pathway (11); retrograde transport, endosome to Golgi (4)
Aspect: biological process
Evidence codes: IEA electronic annotation

Genes annotated directly (1):
- CD36_15810 (uncharacterized protein): acts upstream of or within, IEA

Further genes annotated to more specific terms (16):
APL2, APL4, APM1, CD36_30650, CD36_54200, GGA2, HSE1, SNF7, VPS2, VPS20, VPS22, VPS24, VPS27, VPS28, VPS36, VPS4
